Organism: Homo sapiens
Source: Harmonizome dataset HPO Gene-Disease Associations
Set type: phenotype
Association: gene-phenotype associations by mapping disease genes to disease phenotypes
Measurement: association by data aggregation

Genes (11):
ALX1, BRAF, EDA, FRAS1, FREM2, GRIP1, KRAS, KRT85, MBTPS2, RIPK4, SOX18

Gene list: absent eyebrow
Absence of the eyebrow. (Human Phenotype Ontology, HP_0002223)
Link: http://compbio.charite.de/hpoweb/showterm?id=HP:0002223
